# metabolite repair

Organism: Danio rerio
Source: Gene Ontology annotations
Aspect: biological process
Evidence codes: IBA biological aspect of ancestor

A cellular process that, through single- or multi-step enzymatic reactions, repairs useless or toxic endogenous compounds, formed as by-products of primary metabolism, by converting them into useful metabolites.

Genes annotated directly (1):
- naxd (NAD(P)HX dehydratase): involved in, IBA

Further genes annotated to more specific terms (1):
mapda

Identifier: GO:0110051
Parent terms: is a metabolic process
Child terms with annotated genes: toxic metabolite repair (1)
